Disease: scabies
Species: Rattus norvegicus
Database: Rat Genome Database disease ontology annotations
Description: A mite infestation that is a contagious ectoparasite skin infection caused by human itch mite Sarcoptes scabiei type hominis, which burrows into the upper layer of the skin but never below the stratum corneum causing severe itching and a rash found on the hands, folds of the wrist, elbow or knee, penis, breast, and shoulder blades.
Identifier: DOID:8295
Synonyms: infestation by Sarcoptes scabiei; infestation by Sarcoptes scabiei var hominis; sarcoptic itch; Sarcoptic Mange
Parent terms: is a mite infestation; is a Parasitic Skin Diseases
Evidence codes: ISO sequence orthology

Genes annotated directly (1):
- Cat (catalase): treatment, ISO PMID:17884035
